Organism: Drosophila melanogaster
Source: FlyEnrichr library GO Biological Process GeneRIF Predicted zscore
Set type: genes predicted for the term from their co-expression with genes already linked to it

Genes (71):
- par-1 (par-1)
- scrib (scribble)
- ft (fat)
- Cirl (Calcium-independent receptor for alpha-latrotoxin)
- tud (tudor)
- sd (scalloped)
- ewg (erect wing)
- Itpr (Inositol 1,4,5,-trisphosphate receptor)
- dally (division abnormally delayed)
- ec (echinus)
- Fas3 (Fasciclin 3)
- ds (dachsous)
- spen (split ends)
- CenG1A (Centaurin gamma 1A)
- Kdm2 (Lysine demethylase 2)
- rols (rolling pebbles)
- zfh2 (Zn finger homeodomain 2)
- bowl (brother of odd with entrails limited)
- sano (serrano)
- Eip75B (Ecdysone-induced protein 75B)
- fz2 (frizzled 2)
- pk (prickle)
- dlg1 (discs large 1)
- 18w (18 wheeler)
- Cad96Ca (Cadherin 96Ca)
- Snoo (Sno oncogene)
- N (Notch)
- babo (baboon)
- wnd (wallenda)
- if (inflated)
- Mbs (Myosin binding subunit)
- Tollo (tollo)
- Csk (C-terminal Src kinase)
- Ptp10D (Protein tyrosine phosphatase 10D)
- Plp (Pericentrin-like protein)
- brk (brinker)
- rhea (rhea)
- esn (espinas)
- Mrtf (Myocardin-related transcription factor)
- Nf1 (Neurofibromin 1)
- AGO1 (Argonaute-1)
- grh (grainy head)
- cora (coracle)
- sas (stranded at second)
- bun (bunched)
- shn (schnurri)
- elB (elbow B)
- Sema2b (Semaphorin 2b)
- PlexB (Plexin B)
- Psi (P-element somatic inhibitor)
- Ser (Serrate)
- chico (chico)
- Toll-7 (Toll-7)
- Pcf11 (Pcf11 cleavage and polyadenylation factor subunit)
- Nrx-IV (Neurexin IV)
- Dad (Daughters against dpp)
- fng (fringe)
- tara (taranis)
- kug (kugelei)
- EcR (Ecdysone receptor)
- Slik (Sterile20-like kinase)
- Wnt5 (Wnt oncogene analog 5)
- Cad99C (Cadherin 99C)
- Dys (Dystrophin)
- fru (fruitless)
- DCP2 (Decapping protein 2)
- beta-Spec (beta Spectrin)
- tkv (thickveins)
- Nrg (Neuroglian)
- klar (klarsicht)
- gukh (GUK-holder)

Gene set: cardiac muscle cell differentiation (GO:0055007)
